Compound: PD232705
Species: Homo sapiens
Database: Probes & Drugs

Targets (9):
- ALDH1A1 (aldehyde dehydrogenase 1 family member A1): biochemical pActivity 4.4
- FFP: biochemical pActivity 4.45
- KMT2A (lysine methyltransferase 2A): biochemical pActivity 4.68
- L3MBTL1 (L3MBTL histone methyl-lysine binding protein 1): biochemical pActivity 4.45
- MAPT (microtubule associated protein tau): biochemical pActivity 5.4
- MEN1 (menin 1): biochemical pActivity 4.68
- POLB (DNA polymerase beta): biochemical pActivity 4.0
- RECQL (RecQ like helicase): biochemical pActivity 6.9
- USP2 (ubiquitin specific peptidase 2): biochemical pActivity 5.0
